Gene set: NCI-H2009
Species: Homo sapiens
Database: Harmonizome dataset Sanger Dependency Map Cancer Cell Line Proteomics
Link: https://cellmodelpassports.sanger.ac.uk/passports/SIDM00756
Set type: cell line
Association: gene-cell line associations by differential expression of genes across cell lines
Measurement: protein expression by mass spectrometry

Higher abundance (100):
- ADAR (adenosine deaminase RNA specific)
- AGPS (alkylglycerone phosphate synthase)
- AP1G1 (adaptor related protein complex 1 subunit gamma 1)
- ARL6IP5 (ARF like GTPase 6 interacting protein 5)
- ATL2 (atlastin GTPase 2)
- B4GALT5 (beta-1,4-galactosyltransferase 5)
- BLM (BLM RecQ like helicase)
- C2CD2 (C2 calcium dependent domain containing 2)
- CAB39 (calcium binding protein 39)
- CARS2 (cysteinyl-tRNA synthetase 2, mitochondrial)
- CDC73 (cell division cycle 73)
- CMAS (cytidine monophosphate N-acetylneuraminic acid synthetase)
- CPD (carboxypeptidase D)
- DDX5 (DEAD-box helicase 5)
- DHODH (dihydroorotate dehydrogenase (quinone))
- DHRS1 (dehydrogenase/reductase 1)
- DHX15 (DEAH-box helicase 15)
- DNAJC10 (DnaJ heat shock protein family (Hsp40) member C10)
- DNAJC21 (DnaJ heat shock protein family (Hsp40) member C21)
- DPM3 (dolichyl-phosphate mannosyltransferase subunit 3, regulatory)
- DYNC2H1 (dynein cytoplasmic 2 heavy chain 1)
- EIF4A3 (eukaryotic translation initiation factor 4A3)
- ENDOG (endonuclease G)
- ENPP4 (ectonucleotide pyrophosphatase/phosphodiesterase 4)
- EPB41L5 (erythrocyte membrane protein band 4.1 like 5)
- EPPK1 (epiplakin 1)
- EXOSC2 (exosome component 2)
- GALNT3 (polypeptide N-acetylgalactosaminyltransferase 3)
- GALNT7 (polypeptide N-acetylgalactosaminyltransferase 7)
- GOLM1 (golgi membrane protein 1)
- GOLPH3 (golgi phosphoprotein 3)
- GUF1 (GTP binding elongation factor GUF1)
- HEATR1 (HEAT repeat containing 1)
- HMGA1 (high mobility group AT-hook 1)
- HMOX1 (heme oxygenase 1)
- HNRNPH2 (heterogeneous nuclear ribonucleoprotein H2)
- HNRNPUL1 (heterogeneous nuclear ribonucleoprotein U like 1)
- ITGB6 (integrin subunit beta 6)
- L1RE1
- LANCL2 (LanC like glutathione S-transferase 2)
- LIG3 (DNA ligase 3)
- LOC101929355
- LPCAT1 (lysophosphatidylcholine acyltransferase 1)
- MED12 (mediator complex subunit 12)
- MTX1 (metaxin 1)
- MTX2 (metaxin 2)
- NCBP1 (nuclear cap binding protein subunit 1)
- NOL11 (nucleolar protein 11)
- NSUN2 (NOP2/Sun RNA methyltransferase 2)
- NUCLEOLIN (nucleolin multifunctional protein)
- NUP155 (nucleoporin 155)
- NUP205 (nucleoporin 205)
- OCIAD2 (OCIA domain containing 2)
- OSBPL8 (oxysterol binding protein like 8)
- PARVB (parvin beta)
- PDCD6 (programmed cell death 6)
- PPHLN1 (periphilin 1)
- PRPF4 (pre-mRNA splicing tri-snRNP complex factor PRPF4)
- PSPC1 (paraspeckle component 1)
- PTBP1 (polypyrimidine tract binding protein 1)
- PTRH2 (peptidyl-tRNA hydrolase 2)
- RAB14 (RAB14, member RAS oncogene family)
- RAB15 (RAB15, member RAS oncogene family)
- RAB2A (RAB2A, member RAS oncogene family)
- RAB39A (RAB39A, member RAS oncogene family)
- RFC3 (replication factor C subunit 3)
- RFFL (ring finger and FYVE like domain containing E3 ubiquitin protein ligase)
- RPL15 (ribosomal protein L15)
- RPL27 (ribosomal protein L27)
- RPL30 (ribosomal protein L30)
- RPL35A (ribosomal protein L35a)
- RPL9 (ribosomal protein L9)
- RPS10 (ribosomal protein S10)
- RPS11 (ribosomal protein S11)
- RPS13 (ribosomal protein S13)
- RPS15A (ribosomal protein S15a)
- RPS16 (ribosomal protein S16)
- SAMM50 (SAMM50 sorting and assembly machinery component)
- SDHA (succinate dehydrogenase complex flavoprotein subunit A)
- SEMA4B (semaphorin 4B)
- SF3B3 (splicing factor 3b subunit 3)
- SF3B6 (splicing factor 3b subunit 6)
- SLIT1 (slit guidance ligand 1)
- SMCHD1 (structural maintenance of chromosomes flexible hinge domain containing 1)
- SOAT1 (sterol O-acyltransferase 1)
- SPATS2L (spermatogenesis associated serine rich 2 like)
- SRP68 (signal recognition particle 68)
- SRP72 (signal recognition particle 72)
- SRSF5 (serine and arginine rich splicing factor 5)
- SUPT16H (SPT16 homolog, facilitates chromatin remodeling subunit)
- SYNGR2 (synaptogyrin 2)
- TOMM40 (translocase of outer mitochondrial membrane 40)
- TRMT11 (tRNA methyltransferase 11)
- TUBGCP2 (tubulin gamma complex component 2)
- U2SURP (U2 snRNP associated SURP domain containing)
- UBAC2 (UBA domain containing 2)
- UQCR10 (ubiquinol-cytochrome c reductase, complex III subunit X)
- WAPL (WAPL cohesin release factor)
- WDR5 (WD repeat domain 5)
- XRCC5 (X-ray repair cross complementing 5)

Lower abundance (98):
- NUBP2 (NUBP iron-sulfur cluster assembly factor 2, cytosolic)
- SPG21 (SPG21 abhydrolase domain containing, maspardin)
- PPTC7 (protein phosphatase targeting COQ7)
- CRLF3 (cytokine receptor like factor 3)
- SDHAF3 (succinate dehydrogenase complex assembly factor 3)
- NPLOC4 (NPL4 homolog, ubiquitin recognition factor)
- TCEA3 (transcription elongation factor A3)
- ATN1 (atrophin 1)
- PSMD9 (proteasome 26S subunit, non-ATPase 9)
- SWAP70 (switching B cell complex subunit SWAP70)
- DNAH5 (dynein axonemal heavy chain 5)
- ZSWIM8 (zinc finger SWIM-type containing 8)
- GOLGA3 (golgin A3)
- DHPS (deoxyhypusine synthase)
- AASS (aminoadipate-semialdehyde synthase)
- GGA3 (golgi associated, gamma adaptin ear containing, ARF binding protein 3)
- COQ9 (coenzyme Q9)
- PEX5 (peroxisomal biogenesis factor 5)
- POLD2 (DNA polymerase delta 2, accessory subunit)
- KCMF1 (potassium channel modulatory factor 1)
- KLC4 (kinesin light chain 4)
- COX8A (cytochrome c oxidase subunit 8A)
- UBXN7 (UBX domain protein 7)
- LSM4 (LSM4 homolog, U6 small nuclear RNA and mRNA degradation associated)
- ATP6V1G1 (ATPase H+ transporting V1 subunit G1)
- ISCA2 (iron-sulfur cluster assembly 2)
- ERCC6 (ERCC excision repair 6, chromatin remodeling factor)
- VEZF1 (vascular endothelial zinc finger 1)
- CDC42EP2 (CDC42 effector protein 2)
- DCTD (dCMP deaminase)
- CRTC1 (CREB regulated transcription coactivator 1)
- WRAP73 (WD repeat containing, antisense to TP73)
- ZFAND5 (zinc finger AN1-type containing 5)
- CTCF (CCCTC-binding factor)
- DGKA (diacylglycerol kinase alpha)
- MSH3 (mutS homolog 3)
- GLYCTK (glycerate kinase)
- KIR2DS3 (killer cell immunoglobulin like receptor, two Ig domains and short cytoplasmic tail 3)
- UBXN1 (UBX domain protein 1)
- MPDZ (multiple PDZ domain crumbs cell polarity complex component)
- HTT (huntingtin)
- C9orf78 (chromosome 9 open reading frame 78)
- CNPY2 (canopy FGF signaling regulator 2)
- AIP (AHR interacting HSP90 co-chaperone)
- PSMG3 (proteasome assembly chaperone 3)
- TSNAX (translin associated factor X)
- CREG1 (cellular repressor of E1A stimulated genes 1)
- SHQ1 (SHQ1, H/ACA ribonucleoprotein assembly factor)
- VANGL1 (VANGL planar cell polarity protein 1)
- GRN (granulin precursor)
- PPP1R8 (protein phosphatase 1 regulatory subunit 8)
- ATP6V1E1 (ATPase H+ transporting V1 subunit E1)
- LRRC57 (leucine rich repeat containing 57)
- PREX1 (phosphatidylinositol-3,4,5-trisphosphate dependent Rac exchange factor 1)
- RAD51AP1 (RAD51 associated protein 1)
- HDHD2 (haloacid dehalogenase like hydrolase domain containing 2)
- MKRN1 (makorin ring finger protein 1)
- SEC23B (SEC23 homolog B, COPII component)
- SLC39A14 (solute carrier family 39 member 14)
- PCBD2 (pterin-4 alpha-carbinolamine dehydratase 2)
- ZCCHC9 (zinc finger CCHC-type containing 9)
- CDK16 (cyclin dependent kinase 16)
- GSTP1 (glutathione S-transferase pi 1)
- SF3A1 (splicing factor 3a subunit 1)
- SF3A3 (splicing factor 3a subunit 3)
- MVD (mevalonate diphosphate decarboxylase)
- DIS3L2 (DIS3 like 3'-5' exoribonuclease 2)
- ENGASE (endo-beta-N-acetylglucosaminidase)
- ZNF346 (zinc finger protein 346)
- PCBD1 (pterin-4 alpha-carbinolamine dehydratase 1)
- SNX17 (sorting nexin 17)
- SCUBE1 (signal peptide, CUB domain and EGF like domain containing 1)
- BRCA1 (BRCA1 DNA repair associated)
- LSM8 (LSM8 homolog, U6 small nuclear RNA associated)
- AIDA (axin interactor, dorsalization associated)
- SNRPB2 (small nuclear ribonucleoprotein polypeptide B2)
- NGRN (neugrin, neurite outgrowth associated)
- PDCD4 (programmed cell death 4)
- WNK1 (WNK lysine deficient protein kinase 1)
- VAV1 (vav guanine nucleotide exchange factor 1)
- CCS (copper chaperone for superoxide dismutase)
- ZKSCAN1 (zinc finger with KRAB and SCAN domains 1)
- PREPL (prolyl endopeptidase like)
- NSFL1C (NSFL1 cofactor)
- FN3KRP (fructosamine 3 kinase related protein)
- UBE3A (ubiquitin protein ligase E3A)
- DCAF8 (DDB1 and CUL4 associated factor 8)
- MAPK13 (mitogen-activated protein kinase 13)
- KIAA1143 (KIAA1143)
- UBA52 (ubiquitin A-52 residue ribosomal protein fusion product 1)
- LIG1 (DNA ligase 1)
- COA6 (cytochrome c oxidase assembly factor 6)
- RBFOX2 (RNA binding fox-1 homolog 2)
- CDC42BPA (CDC42 binding protein kinase alpha)
- MROH6 (maestro heat like repeat family member 6)
- PSMG1 (proteasome assembly chaperone 1)
- PPP1R14B (protein phosphatase 1 regulatory inhibitor subunit 14B)
- EIF4A2 (eukaryotic translation initiation factor 4A2)
